# oxalate transport

Organism: Candida albicans SC5314
Source: Gene Ontology annotations
Aspect: biological process
Evidence codes: ISS sequence or structural similarity

The directed movement of oxalate into, out of or within a cell, or between cells, by means of some agent such as a transporter or pore. Oxalate, or ethanedioic acid, occurs in many plants and is highly toxic to animals.

Genes annotated directly (2):
- CAALFM_C307850WA (uncharacterized protein): acts upstream of or within, ISS PMID:19055746
- CAALFM_C404250WA (uncharacterized protein): acts upstream of or within, ISS PMID:19055746

Identifier: GO:0019532
Synonyms: ethanedioate transport; ethanedioic acid transport; oxalic acid transport
Parent terms: is a dicarboxylic acid transport
